Organism: Homo sapiens
Source: DSigDB
Evidence: ChEMBL activity

Targets (4):
- AGTR1 (angiotensin II receptor type 1): IC50 2893.0 nM
- KCNH2 (potassium voltage-gated channel subfamily H member 2): Inhibition 50.0 %
- PKM (pyruvate kinase M1/2): Potency 12589.3 nM
- TP53 (tumor protein p53): Potency 398.1 nM; Potency 501.2 nM

Compound: GNF-PF-3832
